Organism: Mus musculus
Source: CellMarker 2.0
Tissue: Skin
Condition: Head And Neck Squamous Cell Carcinoma

Marker genes (14):
- Alcam (activated leukocyte cell adhesion molecule): experiment (PMID 32080185)
- Aldh1a: experiment (PMID 32080185)
- Bmi1 (Bmi1 proto-oncogene, polycomb ring finger): experiment (PMID 32080185)
- Bmp4 (bone morphogenetic protein 4): experiment (PMID 32080185)
- Cripto (cripto, EGF-CFC family member): experiment (PMID 32080185)
- Cspg4 (chondroitin sulfate proteoglycan 4): experiment (PMID 32080185)
- Cxcr4 (C-X-C motif chemokine receptor 4): experiment (PMID 32080185)
- Lgr5 (leucine rich repeat containing G protein coupled receptor 5): experiment (PMID 32080185)
- Msi1 (musashi RNA-binding protein 1): experiment (PMID 32080185)
- Nanog (Nanog homeobox): experiment (PMID 32080185)
- Pou5f1 (POU domain, class 5, transcription factor 1): experiment (PMID 32080185)
- Prom1 (prominin 1): experiment (PMID 32080185)
- Slc2a13 (solute carrier family 2 (facilitated glucose transporter), member 13): experiment (PMID 32080185)
- Sox2 (SRY (sex determining region Y)-box 2): experiment (PMID 32080185)

Cell type: Stem cell, Skin, Head And Neck Squamous Cell Carcinoma
Cell Ontology: CL:0000034
Papers: Tracing tumorigenesis in a solid tumor model at single-cell resolution. Nature communications 2020 (PMID 32080185)
